# 20032505-TableS6

Organism: Homo sapiens
Source: Harmonizome dataset GeneSigDB Published Gene Signatures
Set type: PubMedID
Association: gene-PubMedID associations by PubMedID of publication reporting gene signature
Measurement: association by data aggregation

Genes (113):
TP53INP1, TAPBPL, GGT1, SP4, ARID1A, EFNA1, KIR2DL1, C11orf24, TUSC1, CD44, ACIN1, CD72, APOL2, P2RY14, PROM1, NYX, EHD1, CMTM3, SERPINB1, TRBC2, SPTBN1, SPTAN1, SRSF7, GP1BB, NXF1,
ABLIM1, GFOD1, ZCCHC7, WDR38, SNAI1, SHANK3, CORO1C, CDK11A, NAV1, DOCK9, MYO5C, REXO1, KIR3DL2, MEIS1, DAGLB, PLPP1, SORBS1, REPIN1, GREM1, FAM78A, UBL3, COBL, TMT1A, CCNA1, NUDT7,
IGFBP7, ZNF667, CD3G, NEDD9, SCD, SCPEP1, HOXB2, NFAT5, PTP4A3, HNRNPLL, LTB, KCNK12, RASD1, POU4F1, RFC5, MBNL1, MYLIP, LAMP5, IER3, VAT1L, ZNF91, TCTN1, GNPDA1, SKIDA1, WSB2,
MIR29B2, S100A10, CALN1, CPEB2, MRPL33, EMB, CD247, CASP8, AKAP12, LGALS1, SH2D1A, ELK3, UEVLD, RNASE6, CAVIN1, CDC42SE2, STK32B, NRN1, SLC38A2, SAMHD1, PLEKHF2, CMTM8, IER5L, EXOC6, FLT3,
RYK, RAB2A, ELFN2, HDAC3, LZTS2, KLRK1, SH2D4B, MYL4, PDE4B, ICAM3, CMTM7, LRRC14B, PAN3

Study: PMID:20032505
Link: http://genesigdb.org/genesigdb/signaturedetail.jsp?signatureId=20032505-TableS6
